Organism: Homo sapiens
Source: Enrichr library Enrichr Users Contributed Lists 2020
Set type: gene lists contributed by users
Resource: https://maayanlab.cloud/Enrichr

Up-regulated or higher (81):
IFI35, TTC39B, RNF19B, PDZD2, DUSP1, GBP2, PSG6, TRIM14, USP41P, GBP1, DHX58, SLFN5, EPSTI1, CXCL10, HERC6, CXCL1, PSG4, IFIH1, PSG3, PSG1, CXCL3, IFITM3, TRIM21, CEACAM5, CCL5,
GMPR, EIF2AK2, SP110, IFIT1, IRF1, SAMD9L, MX2, PSG9, TLR3, IFIT2, CXCL2, CEACAM6, BST2, CEACAM1, PNPT1, PLSCR1, DDX60, IFI44, GBP3, TRANK1, PSG7, TDRD7, ISG15, SDS, GBP5,
NMI, ISG20, SP100, DEPDC7, RSAD2, FSTL3, IFIT1B, IFIT3, CEACAM7, CXCL11, RTP4, PML, CCL2, IFITM2, IRF9, OASL, CD274, SIK1, DDO, DTX3L, USP18, TICAM1, XAF1, BIRC3, PSG8,
UBE2L6, CCL20, LAMP3, IFI44L, MX1, LAP3

Gene list: Ribavirin-Down Sars-Cov-2-S3-4
